Organism: Homo sapiens
Source: Rat Genome Database disease ontology annotations
Evidence codes: IAGP association of genotype and phenotype; ISS sequence or structural similarity

Genes annotated directly (1):
- SGCE (sarcoglycan epsilon): IAGP from ClinVar; IAGP from OMIM; IAGP from ClinVar PMID:12821748; 5 more

Disease: myoclonic dystonia 11
A myoclonic dystonia that is characterized by myoclonic jerks affecting mostly proximal muscles, and has material basis in autosomal dominant inheritance of heterozygous mutation in the epsilon-sarcoglycan gene (SGCE) on chromosome 7q21.
Identifier: DOID:0090034
Synonyms: dystonia 11; DYT11; SGCE-related condition; SGCE-RELATED DISORDERS
Parent terms: is a autosomal dominant disease; is a myoclonic dystonia
